actin cytoskeleton
Candida parapsilosis CDC317, Gene Ontology annotations

The part of the cytoskeleton (the internal framework of a cell) composed of actin and associated proteins. Includes actin cytoskeleton-associated complexes.

Identifier: GO:0015629
Parent terms: is a cytoskeleton
Child terms with annotated genes: dynactin complex (1); myosin complex (4); cortical actin cytoskeleton (36); actin filament bundle (3); actin body (2); mating projection actin fusion focus (9)
Aspect: cellular component
Evidence codes: IEA electronic annotation

Genes annotated directly (2):
- COF1 (cofilin): located in, IEA
- PGA63 (Pga63p): located in, IEA

Further genes annotated to more specific terms (45):
- CPAR2_400550 (clathrin light chain)
- SAC6 (fimbrin)
- HOF1 (formin-binding protein)
- CDC10 (septin)
- CDC14 (phosphoprotein phosphatase)
- CPAR2_104330 (uncharacterized protein)
- SEP7 (septin)
- CPAR2_206890 (uncharacterized protein)
- CDC3 (septin)
- DBF2 (serine/threonine-protein kinase)
- ACT1 (actin)
- ENG1 (endo-1,3(4)-beta-glucanase)
- FKS1
- RGD1 (Rgd1p)
- CPAR2_214020 (epsin)
- RVS167 (amphiphysin)
- BNI1 (formin)
- CDC42 (Rho family GTPase)
- RAS1 (Ras family GTPase)
- CDC12 (septin)
- CSC25 (Ras family guanine nucleotide exchange factor)
- MLC1 (Mlc1p)
- MYO5 (myosin 5)
- CPAR2_806610 (uncharacterized protein)
- XOG1 (glucan 1,3-beta-glucosidase)
- SEC8 (exocyst subunit)
- CHC1 (clathrin heavy chain)
- CRN1 (Crn1p)
- CPAR2_400430 (clathrin light chain)
- ARC18 (Arc18p)
- CPAR2_400520 (F-actin-capping protein subunit beta)
- CST20 (mitogen-activated protein kinase kinase kinase kinase)
- MYO1 (myosin 1)
- TPM2 (tropomyosin)
- TPD3 (protein phosphatase 2A structural subunit)
- CPAR2_700340 (17-beta-hydroxysteroid dehydrogenase-like protein)
- IQG1 (Iqg1p)
- CMD1 (calmodulin)
- ARP2 (actin-related protein 2)
- BMH1 (14-3-3 family protein)
- ACF2 (Acf2p)
- CMP1 (calcineurin catalytic subunit A)
- ARC15 (Arc15p)
- DNM1 (dynamin-related GTPase)
- MYO2 (myosin 2)
